sensory organ development
Rattus norvegicus, Gene Ontology annotations

The process whose specific outcome is the progression of sensory organs over time, from its formation to the mature structure.

Identifier: GO:0007423
Synonyms: sense organ development
Parent terms: is a animal organ development
Child terms with annotated genes: eye development (475); sensory organ boundary specification (1); ear development (283); nose development (16); tongue development (30); neuromast development (2); taste bud development (2); otic vesicle development (14); sensory organ morphogenesis (332)
Aspect: biological process
Further genes annotated only to more specific terms: 702
Evidence codes: IBA biological aspect of ancestor; IEA electronic annotation; ISO sequence orthology

Genes annotated directly (4):
- Grin2b (glutamate ionotropic receptor NMDA type subunit 2B): acts upstream of or within, ISO
- Sox3 (SRY-box transcription factor 3): involved in, ISO
- Tfap2a (transcription factor AP-2 alpha): involved in, ISO
- Tfap2b (transcription factor AP-2 beta): involved in, ISO

Genes annotated directly: involved in, IBA (17):
- Ascl1 (achaete-scute family bHLH transcription factor 1)
- Ascl2 (achaete-scute family bHLH transcription factor 2)
- Atoh1 (atonal bHLH transcription factor 1)
- Bhlha15 (basic helix-loop-helix family, member a15)
- Bhlhe22 (basic helix-loop-helix family, member e22)
- Bhlhe23 (basic helix-loop-helix family, member e23)
- Myo7b (myosin VIIb)
- Neurod1 (neuronal differentiation 1)
- Neurod2 (neuronal differentiation 2)
- Neurog1 (neurogenin 1)
- Neurog3 (neurogenin 3)
- Olig1 (oligodendrocyte transcription factor 1)
- Olig2 (oligodendrocyte transcription factor 2)
- Olig3 (oligodendrocyte transcription factor 3)
- Pax4 (paired box 4)
- Pax6 (paired box 6)
- Pax8 (paired box 8)

Genes annotated directly: involved in, IEA (7):
Fat4 Ihh Shh Pdgfrb Pdgfra Myo7a Ush2a
